WAY-645187
Homo sapiens, Probes & Drugs

Targets (5):
- MAPT (microtubule associated protein tau): biochemical pActivity 4.75
- TSHR (thyroid stimulating hormone receptor): biochemical pActivity 4.4
- HTT (huntingtin): biochemical pActivity 5.1
- LMNA (lamin A/C): biochemical pActivity 4.9
- RORC (RAR related orphan receptor C): biochemical pActivity 4.97
